# heat generation

Organism: Homo sapiens
Source: miEAA, miRPathDB GO Biological process mature

microRNAs (4):
hsa-miR-143-3p, hsa-miR-148a-3p, hsa-miR-181b-5p, hsa-miR-19a-3p
